# megalencephalic leukoencephalopathy with subcortical cysts

Organism: Homo sapiens
Source: Alliance of Genome Resources disease annotations
Evidence codes: IAGP association of genotype and phenotype; IEA electronic annotation

A leukodystorphy characterized by infantile-onset macrocephaly, often with mild neurologic signs at presentation (such as mild motor delay), which worse with time, leading to poor ambulation, falls, ataxia, spasticity, increasing seizures and cognitive decline.

Associated genes (3):
- AQP4 (aquaporin 4): implicated, IAGP
- GPRC5B (G protein-coupled receptor class C group 5 member B): implicated, IAGP
- HEPACAM (hepatic and glial cell adhesion molecule): implicated via orthology, IEA based on Hepacam (Mmu)

Further genes annotated to more specific terms (1):
MLC1

Identifier: DOID:0080315
Synonyms: infantile leukoencephalopathy and megalencephaly; leukoencephalopathy with swelling and a discrepantly mild course; leukoencephalopathy with swelling and cysts; LVM; megalencephalic leukodystrophy megalencephaly-cystic leukodystorphy syndrome; megalencephaly-cystic leukodystrophy
Parent terms: is a leukodystrophy; is a Cysts; is a Hereditary Central Nervous System Demyelinating Diseases
Child terms with annotated genes: megalencephalic leukoencephalopathy with subcortical cysts 1 (1); megalencephalic leukoencephalopathy with subcortical cysts 2B (1); megalencephalic leukoencephalopathy with subcortical cysts 2A (1)
